Transcription factor: ZNF214 (zinc finger protein 214)
Species: Homo sapiens
Database: ChEA3 tissue library, other lower GI
Content: genes co-expressed with the factor in samples of this tissue

Co-expressed genes (300):
TIGD7, GOPC, EFCAB7, ZNF354C, SLC25A36, LZTFL1, ZBTB26, MTX3, AC008914.1, SPIN3, TAS2R20, WDR35, ZDHHC17, IFT80, SMARCAD1, EPM2AIP1, FOXD4L5, TRUB1, RP11-611L7.2, TTC14, ZNF781, SFPQ, BCLAF1, TTC33, ZMYM1,
C18orf54, CCNJ, RP3-468K18.6, IMPACT, RP11-724O16.1, NUDT21, BBS10, RFX3, ZNF92, CTD-2623N2.3, CATSPERE, ZBTB33, DCUN1D4, ZNF182, BMI1, TAF1A, POLI, THNSL1, FAM76B, ZNF117, ZNF730, GNPDA2, DDX6, NOXRED1, CTD-2561J22.2,
DSCC1, SRSF10, FBXO11, ZBTB6, DCAF16, TRIM60P18, ZFP1, ZNF326, CGGBP1, PCNP, ZNF597, ZNF770, CHIC1, GTF2A1, RP11-210N13.1, ZBED8, MBLAC2, ZNF726, B3GALNT1, FGFR1OP2, TIA1, U2SURP, KIAA1586, NFYB, CEP85L,
ZNF676, RP11-382D8.3, PMS1, CCDC82, TRMT13, IPO7, GPR135, QKI, HECTD2, DCAF17, PTAR1, RP11-526D8.11, GPR180, DPY19L2P1, RP3-382I10.7, SEPTIN14, SOCS4, ZNF449, ZNF25, CARF, RP13-210D15.8, MANEA, VN1R83P, ZNF732, RPE,
EIF3EP1, ZNF670, RBAK, SUV39H2, ZNF510, ZNF300, ZFP2, NXT2, ZNF680, ZNF572, SPDYA, SET, TUBE1, RBM26, ERVFRD-3, RANP4, CNOT7, AC007000.10, POT1, WDR5B, VN1R81P, FMR1, CTC-493P15.2, ERGIC2, USP1,
TRIM23, PURB, SYNCRIP, PHF6, RNF146, TMEM123, OSTCP1, NHS, TMEM263, RANBP6, BNIP3P17, SIKE1, NAP1L3, ZNF24, FAM13B, CUL5, ZNF624, XPO1, CRYZP1, TAF5, CYYR1, SLC25A40, AACSP1, JRKL, MSANTD2,
TRAPPC6B, ZFYVE16, CPSF6, ELMOD2, ZNF84, FRS2, TRPC1, MYBL1, CASD1, RFXAP, ZBTB41, ZFP28, SMARCA5, ATG4C, GTF2H2C_2, ZNF181, GXYLT1, ZNF204P, ETAA1, G2E3, STAM2, RP11-258C19.4, PPP2R5E, DIMT1, PSMD12,
AC069282.6, CBR4, ZNF878, RP11-686D22.3, TRAPPC13, HAUS6, INSL4, AP1S2, RP11-678L1.1, ZRANB2, CALM2P2, ELOCP19, ZNF443, VN1R108P, SYCP2, UFM1, CBFB, PPP6C, TAS2R10, TRMT1L, RP11-562I5.1, PARPBP, ZNF107, TAS2R14, RNF139,
MYEF2, PDE6C, MSANTD3-TMEFF1, TMEM167A, SLC22A16, COPS2, NR2C1, GOLT1B, SMIM13, ZNF658, CTD-2062F14.2, CTDSPL2, TMEM106B, APPL1, AC079753.4, RP11-478C6.6, RCHY1, FXR1, RP11-255H23.5, PCMTD2, FKTN, SMAD5, PDIK1L, MIER1, NHLRC3,
PPP1CB, RP11-562I5.2, VPS26A, DENR, CCDC14, FASTKD3, ZNF334, ZNF721, SNRNP48, RP11-517P14.7, FAM199X, SPCS3, MYSM1, SMC6, POLE2, SLC22A15, GOLGA8J, MZT1, RP11-397J20.1, THOC1, RP11-242D8.2, ERI1, YAP1, RP11-573M3.3, OXR1,
MBTD1, KATNAL1, NAP1L1, INTS2, YIPF6, TLCD4-RWDD3, RP11-110I1.5, ZNF709, BIVM, NUFIP2, CLK4, RRM2B, ZNF260, SPATA2P1, PABPC4L, ZFP69, YWHAZP4, RP11-797H7.1, CDH12P2, ZHX1, RCBTB2, RP4-800G7.3, RP11-192M23.1, CHORDC1, ZNF420,
TMED10, TSLIG3B, GABPA, ZNF146, SLC68A2P, RP11-30L15.4, UBE2E1, NIPSNAP3B, LYSMD3, CNOT6, CTAGE7P, PRKD3, EMC2, MAP4K5, RP11-64D22.1, PMP2, RIMOC1, DHX36, ARL1, NEDD1, FAR1, ARL6, TEX30, PEX3, PAN3
